ARFGAP2 (Homo sapiens): relations recorded in MSigDB transcription factor motif sets

ARFGAP2 has its expression controlled by ESRRA; ETV4; HOXA4; MEIS1; SF1; SPI1; STAT6; VSX1.